Human papillomavirus 172 E2
Homo sapiens, Enrichr library Virus-Host PPI P-HIPSTer 2020

Set type: human proteins that interact, or are predicted to interact, with a virus or viral protein
Resource: http://phipster.org/

Genes (42):
AP2A1, ARHGEF4, ATM, BAG3, BRCA1, BRDT, CD8A, CDK2, CSNK2A1, CTNNB1, DIAPH1, EVL, EZR, FASLG, FMNL1, FN1, GRB2, GSK3B, HSP90AA1, LILRB1, LRRK2, NPM1, PFAS, SFN, SRC,
SRPK2, STAT1, STAT3, SYVN1, TERF1, TERF2, TRIB3, U2AF2, VARS1, WASF1, YLPM1, YWHAB, YWHAE, YWHAG, YWHAH, YWHAQ, YWHAZ
